Organism: Homo sapiens
Source: Enrichr library huMAP
Set type: proteins that physically interact with the named protein or belong to its complex
Resource: http://proteincomplexes.org/

Genes (9):
BTBD1, COPS2, COPS3, COPS4, COPS6, COPS7A, COPS8, CUL4A, DDB2

Gene list: COPS5
